Organism: Homo sapiens
Source: Enrichr library GTEx Aging Signatures 2021
Set type: genes differentially expressed between older and younger samples
Resource: https://gtexportal.org/

Up-regulated or higher (250):
AADACL2, ADGRF4, ADGRF5P1, ADGRG4, ADIPOQ, ADRA1A, AFP, AGBL5-AS1, AGTR2, AGXT, AICDA, ALB, ALPK2, AMY2A, ANKRD2, ANKRD33, APCS, APOH, BNIP3P37, BOLL, BSN-DT, BTG2-DT, C4orf54, CA1, CA3,
CACNG1, CDKN2B, CDKN2B-AS1, CEACAM5, CEACAM7, CELA2A, CELA3A, CELA3B, CES1P1, CHST4, CLPS, CLVS2, CNGA3, COLEC10, CPA1, CPA2, CPA4, CPB1, CPEB1-AS1, CRP, CTRB1, CTRB2, CTRC, CYP11B1, CYP21A1P,
DAPP1, DEPTOR-AS1, DMBT1, DMRT2, DUXAP1, EDA2R, EEF1DP4, EYA4, EZHIP, F11, F2, FABP1, FCMR, FGA, FGB, FGFBP1, FGG, G3BP1P1, GC, GCG, GLB1L3, GP2, GPR15LG, GRIA1, GRP,
GSTT2, GSTT3P, H4C3, HBG2, HNF4A, HRAT17, IL22RA1, IL24, IL36RN, INS, IVL, KCNK6, KCNT2, KLK12, KRT1, KRT85, KRT8P11, KRT8P8, LARGE-AS1, LBP, LHFPL4, LHX9, LINC01133, LINC01239, LINC01291,
LINC01638, LINC01844, LINC01894, LINC02043, LINC02148, LINC02242, LINC02259, LINC02388, LIPF, LMO3, LOC100129066, LOC100129734, LOC100419913, LOC100422225, LOC100422622, LOC100506281, LOC101927188, LOC101927392, LOC101927533, LOC101928008, LOC101928626, LOC101928909, LOC102723692, LOC102725072, LOC105373958,
LOC283299, LY6H, MFAP5, MIR205HG, MMP3, MOGAT2, MROH2B, MSLN, MTHFD2P1, MTND1P23, MYH1, MYH13, MYH2, MYH8, MYLK-AS2, NEB, NENFP1, NKX3-2, NPIPA8, NSG2, NTS, NUTM2E, OR52B3P, ORM1, ORM2,
OTX1, OXTR, PCDH11X, PCDHA12, PCP4, PDE1C, PGLYRP3, PKIA-AS1, PLA2G1B, PNLIP, PNLIPRP1, PNLIPRP2, POF1B, PPIAP67, PPP1R14B-AS1, PRDM12, PRICKLE2-AS3, PRND, PRSS1, PRSS2, PTCHD4, PTENP1-AS, PTPRQ, PURPL, PWRN2,
RBBP8P1, RBMXL2, RBPJL, REG1A, REG1B, REG3A, REG3G, RHOG2P, RHOXF2, RN7SL192P, RN7SL356P, RNA5SP18, RNA5SP527, RNF212B, RNF222, RNU6-418P, RNY3P16, RPL21P131, RPL22P19, RPL23AP87, RPL28P5, RPL29P1, RPL31P50, RPL37P20, RPL7AP21,
RPL7AP65, RPL7P18, RPS12P12, RPS15AP37, RPSAP53, RPSAP61, RXFP2, SAA1, SAA2, SAMM50P1, SDAD1-AS1, SDR16C5, SERPINA10, SERPINA12, SERPINB13, SH2D5, SHOX2, SIX2, SLC35F4, SLC38A8, SLC6A15, SLN, SNORA20, SNORA29, SNRPCP16,
SORCS3, SPINK1, SPMAP2L, STAC, STRIT1, SUPT20HL1, SUPT20HL2, SYCN, SYCP3, TACSTD2, TBILA, TDRD1, TMEM40, TPO, TUBAP9, UGT2A3, UGT2B4, USP32P1, WFDC10B, XG, XIRP1, XIRP2, YBX1P4, ZG16, ZNF603P

Down-regulated or lower (250):
SLC27A6 IHH LINC01234 CBLN4 FCER1A SLC15A1 OLR1 EDN3 C8orf34-AS1 APOA4 EDAR EFNB3 LOC100419928 CACNA1G-AS1 LINC01659 KIR2DL4 QRFPR FLT3 HEMGN LINC02898 MME LOC107986412 RORC LOC101927310 SGCZ
MTDHP4 DEFB1 CD1B RNPC3P1 LOC100506274 PRR36 CD3G HNF1B GABRQ KIR2DL1 UPK3A CXorf65 PLEK2 CACNA1D LINC02266 LINGO1-AS1 DNAJC5G BMP3 HSH2D SLC45A2 ADAM28 BTLA PRAME SERPIND1 CTLA4
SLC46A2 HNF1A-AS1 C4BPA SLC7A3 LINC01502 PROM1 FNDC1 LOC100129138 LETM1P1 LINC01310 GLI1 CLNK LOC440895 FYB2 SLCO1B7 MPPED1 LINC02273 TJP3 STRA6 GJB1 GRIA2 WFDC6 SLC34A2 CYP4F22 FOXA3
GABRP LINC01541 PLAC9P1 SPATA31C1 LINC02677 NLRP2 SEZ6L RPP38-DT ASCL1 SPINK2 CCDC141 CXCR3 DEFA5 DCDC2C LINC01085 ASIP TMEM132B CLEC4E KCNN1 RASSF6 DOK7 SCGB1D4 DCDC2 ILDR1 F3
C11orf87 AQP5 RHEX LYZ OLFM3 CPA3 B3GAT1-DT CACNA1G LCMT1-AS2 LOC101927143 PAX2 RSPO4 TMEM215 SYT14 XCR1 KCNC3 ZNF683 FA2H TPSD1 LINC02458 RPL23AP21 LARGE2 HLA-V TCN1 NRSN1
EQTN DDHD1-DT TUNAR FOXA2 UBASH3A LOC101929536 DLX6 NRTN TPSB2 NCMAP SFRP5 COL28A1 GPR174 CHRNB4 ERLN TAFA5 KLRC4 LOC100132874 BLK GBA3 FOXE3 KDF1 CFAP100 NKAIN1 KIF12
ESRP1 SHISAL2A TMIGD2 RNASE13 OVOL2 DPEP1 ELFN1-AS1 PGLYRP2 GPR22 LPAR3 CD24 CD1E LINC01842 KCNS2 CDCA2 LOC102724560 FOSB NAPSB CFAP74 CAMSAP3 LINC00102 NPFFR1 IDO2 SPDEF XCL2
ADGRE1 CCDC33 SAG CNPY1 PLA2G7 STMN2 UGT2B7 PAEP CTNNA2 FASLG ITGAD SCGB1D2 IL40 KLKP1 KLRC2 SFTPB F7 ENTPD8 CLDN3 PRSS21 LINC02691 LINC00567 SCGB2A1 CD79A PMEL
AQP6 CATSPERZ HTR1D IQANK1 SPATA31C2 HSD17B2 RNASE2 LOC283194 PRSS12 POU2AF2 SACK1H LOC101928932 TGFB2-AS1 BRINP1 CLIC6 SIRPD KLK2 KLK4 SULT4A1 UCA1 ABCA13 LINC01317 ATP8A2 CD1C TRH
SERPINA5 PLA2G2C CER1 LHFPL3 TLR7 VAC14-AS1 WWC1 MS4A8 MLNR LAMC3 LINC01012 MMP26 FOXJ1 DUOXA1 GPR166P MYCL RIPPLY3 NFE4 IDO1 SLC22A10 LOC442497 L1TD1 LOC100996333 GDA LINC00543

Set: GTEx Uterus 20-29 vs 40-49
